Relations of Homo sapiens HEPHL1 in curated interaction databases, through Pathway Commons

HEPHL1 interacts with AGPAT1 (BioGRID) [PMID 33961781]; ALCAM (IntAct/BioGRID) [PMID 30021884]; ANXA9 (BioGRID) [PMID 33961781]; APIP (IntAct/BioGRID) [PMID 26186194, 28514442, 33961781]; BHLHE23 (BioGRID) [PMID 33961781]; BTC (BioGRID) [PMID 33961781]; CAPZA2 (BioGRID) [PMID 33961781]; CCR1 (BioGRID) [PMID 33961781]; COASY (IntAct/BioGRID) [PMID 26186194, 28514442]; CPLX3 (IntAct/BioGRID) [PMID 28514442, 33961781]; CSGALNACT1 (BioGRID) [PMID 33961781]; CXorf66 (BioGRID) [PMID 33961781]; DHRS12 (BioGRID) [PMID 33961781]; DOLPP1 (IntAct/BioGRID) [PMID 26186194, 28514442, 33961781]; DTNBP1 (BioGRID) [PMID 33961781]; DUSP14 (BioGRID) [PMID 33961781]; FBXL4 (IntAct/BioGRID) [PMID 28514442, 33961781]; FBXO3 (BioGRID) [PMID 33961781]; FOS (BioGRID) [PMID 33961781]; FOXN3 (BioGRID) [PMID 33961781]; FSTL1 (BioGRID) [PMID 33961781]; GPBP1 (IntAct/BioGRID) [PMID 28514442, 33961781]; HEPN1 (BioGRID) [PMID 33961781]; IL31RA (IntAct/BioGRID) [PMID 28514442, 33961781]; IQUB (BioGRID) [PMID 33961781].
HEPHL1 interacts with ISCA2 (BioGRID) [PMID 33961781]; ITGAD (BioGRID) [PMID 33961781]; KDELR2 (BioGRID) [PMID 33961781]; KIF3A (IntAct/BioGRID) [PMID 28514442, 33961781]; KLHL11 (BioGRID) [PMID 33961781]; LACC1 (IntAct/BioGRID) [PMID 26186194, 28514442, 33961781]; LAIR2 (BioGRID) [PMID 33961781]; LRCH1 (BioGRID) [PMID 33961781]; MBNL1 (BioGRID) [PMID 33961781]; MRPL38 (IntAct/BioGRID) [PMID 28514442, 33961781]; NPSR1 (BioGRID) [PMID 33961781]; NSMAF (IntAct/BioGRID) [PMID 28514442, 33961781]; OAZ3 (IntAct/BioGRID) [PMID 28514442, 33961781]; OR2A4 (BioGRID) [PMID 33961781]; OR51E2 (IntAct/BioGRID) [PMID 26186194, 28514442, 33961781]; PEMT (BioGRID) [PMID 33961781]; PINK1 (BioGRID) [PMID 33961781]; PLD5 (BioGRID) [PMID 33961781]; PMM1 (IntAct/BioGRID) [PMID 26186194, 28514442, 33961781]; PNMA2 (BioGRID) [PMID 33961781]; POLG2 (BioGRID) [PMID 33961781]; PPP2R2B (BioGRID) [PMID 33961781]; PTDSS1 (BioGRID) [PMID 33961781]; PYHIN1 (IntAct/BioGRID) [PMID 26186194, 28514442, 33961781]; RAB11B (IntAct/BioGRID) [PMID 26186194, 28514442].
HEPHL1 interacts with RPN2 (IntAct/BioGRID) [PMID 28514442, 33961781]; SARAF (BioGRID) [PMID 33961781]; SEMG2 (IntAct/BioGRID) [PMID 28514442, 33961781]; SETDB2 (IntAct/BioGRID) [PMID 28514442, 33961781]; SGIP1 (BioGRID) [PMID 33961781]; SGO2 (IntAct/BioGRID) [PMID 26186194, 28514442, 33961781]; SLC6A20 (BioGRID) [PMID 33961781]; SRMS (BioGRID) [PMID 33961781]; SRSF10 (BioGRID) [PMID 33961781]; SSUH2 (BioGRID) [PMID 33961781]; STX17 (BioGRID) [PMID 33961781]; SYP (BioGRID) [PMID 33961781]; TBC1D14 (IntAct/BioGRID) [PMID 28514442, 33961781]; TEX35 (IntAct/BioGRID) [PMID 26186194, 28514442, 33961781]; TFG (IntAct/BioGRID) [PMID 26186194, 28514442, 33961781]; TMTC4 (BioGRID) [PMID 33961781]; UFL1 (BioGRID) [PMID 32807901]; VTI1B (IntAct/BioGRID) [PMID 26186194, 28514442, 33961781]; WDR5 (BioGRID) [PMID 33022573]; YIF1B (BioGRID) [PMID 33961781]; ZMAT4 (IntAct/BioGRID) [PMID 28514442, 33961781].